Organism: Candida tropicalis MYA-3404
Source: Gene Ontology annotations
Aspect: biological process
Evidence codes: IEA electronic annotation

Genes annotated directly (1):
- JEN1 (Jen1p): acts upstream of or within, IEA

Further genes annotated to more specific terms (2):
FAA4, CTRG_00513

GO term: monocarboxylic acid transport
The directed movement of monocarboxylic acids into, out of or within a cell, or between cells, by means of some agent such as a transporter or pore.
Identifier: GO:0015718
Parent terms: is a carboxylic acid transport
Child terms with annotated genes: acetate transport (1); lactate transport (1); fatty acid transport (1)
